microRNA set: ribosomal subunit export from nucleus
Species: Mus musculus
Database: miEAA, miRPathDB GO Biological process mature

microRNAs (3):
- mmu-miR-1a-3p
- mmu-miR-206-3p
- mmu-miR-222-3p
